Organism: Mus musculus
Source: Alliance of Genome Resources disease annotations
Evidence codes: IEA electronic annotation

Associated genes (1):
- Gipc3 (GIPC PDZ domain containing family, member 3): implicated via orthology, IEA based on GIPC3 (Hsa)

Disease: autosomal recessive nonsyndromic deafness 15
An autosomal recessive nonsyndromic deafness that has material basis in mutation in the GIPC3 gene on chromosome 19p13.
Identifier: DOID:0110470
Synonyms: autosomal recessive deafness 15; autosomal recessive deafness 72; autosomal recessive deafness 95; AUTOSOMAL RECESSIVE NONSYNDROMIC HEARING LOSS 15; DFMB15; DFNB15
Parent terms: is a autosomal recessive nonsyndromic deafness
